Organism: Candida parapsilosis CDC317
Source: Gene Ontology annotations
Aspect: biological process
Evidence codes: IEA electronic annotation

Genes annotated directly (2):
- CPAR2_110120 (uncharacterized protein): acts upstream of or within, IEA
- CDC6 (AAA family ATPase): acts upstream of or within, IEA

Further genes annotated to more specific terms (33):
COF1 MYO2 TUB4 ENG1 TPM2 FKS1 KIN2 CPAR2_108840 RCY1 DBF2 SAC6 CST20 MLC1 CPAR2_100630 MOB1 ARP3 CPAR2_806430 YPT31 CPAR2_206890 BNI1 RHO1 RGD1 WAL1 MYO5 MYO1
CPAR2_803250 CDC14 IQG1 RVS161 SCP1 CMP1 CPAR2_400520 SEP7

GO term: cell division
The process resulting in division and partitioning of components of a cell to form more cells; may or may not be accompanied by the physical separation of a cell into distinct, individually membrane-bounded daughter cells.
Identifier: GO:0051301
Parent terms: is a cellular process
Child terms with annotated genes: cytokinesis (29); septum digestion after cytokinesis (4)
